# diphthamide deficiency syndrome

Organism: Saccharomyces cerevisiae S288C
Source: Alliance of Genome Resources disease annotations
Evidence codes: IMP mutant phenotype; ISS sequence or structural similarity

An inherited metabolic disorder characterized by global developmental delay, short stature, dysmorphic craniofacial features, and sparse hair that has material basis in deficient diphthamidylation of the eukaryotic translation Elongation Factor 2 protein (gene: EEF2).

Associated genes (2):
- DPH1 (2-(3-amino-3-carboxypropyl)histidine synthase): implicated, IMP PMID:37675463; ISS based on DPH1 (Hsa) PMID:37675463
- DPH2 (2-(3-amino-3-carboxypropyl)histidine synthase): implicated, IMP PMID:37675463; ISS based on DPH2 (Hsa) PMID:37675463

Further genes annotated to more specific terms (1):
DPH5

Identifier: DOID:0070476
Synonyms: craniofacial dysplasia-short stature-ectodermal anomalies-intellectual disability syndrome; DEDSSH; developmental delay with short stature, dysmorphic facial features, and sparse hair
Parent terms: is a autosomal recessive disease; is a hypotrichosis; is a Dwarfism; is a Developmental Disabilities; is a amino acid metabolic disorder
Child terms with annotated genes: diphthamide deficiency syndrome 1 (1); diphthamide deficiency syndrome 2 (1); neurodevelopmental disorder with short stature, prominent forehead, and feeding difficulties (1)
